African swine fever virus Chiredzi/83/1/CH1: curated Gene Ontology annotations
Source: UniProt-GOA
Evidence codes: ISS sequence or structural similarity

host cell cytoplasm (cellular component, GO:0030430)
- p27 (Inhibitor of apoptosis protein): located in, ISS
